Disease: choroid disease
Species: Homo sapiens
Database: Rat Genome Database disease ontology annotations
Description: An uveal disease that is located in the choroid.
Identifier: DOID:1417
Synonyms: choroidal disease; choroid diseases
Parent terms: is a uveal disease
Child terms with annotated genes: autosomal dominant vitreoretinochoroidopathy (1); choroiditis (9); gyrate atrophy (3); Choroid Neoplasms (1); Choroidal Neovascularization (46); Presumed Ocular Histoplasmosis Syndrome (1); Microcephaly and Chorioretinopathy (4); choroidal sclerosis (3); Choroideremia (3)
Evidence codes: IAGP association of genotype and phenotype; ISO sequence orthology

Genes annotated directly (2):
- IL10 (interleukin 10): IAGP PMID:21357402
- NHEJ1 (non-homologous end joining factor 1): ISO from OMIA PMID:10701187

Further genes annotated to more specific terms (64):
- ADIPOQ (adiponectin, C1Q and collagen domain containing)
- AOC3 (amine oxidase copper containing 3)
- BEST1 (bestrophin 1)
- BMP4 (bone morphogenetic protein 4)
- C2 (complement C2)
- C5 (complement C5)
- CCL2 (C-C motif chemokine ligand 2)
- CCR2 (C-C motif chemokine receptor 2)
- CCR3 (C-C motif chemokine receptor 3)
- CFB (complement factor B)
- CFH (complement factor H)
- CHM (CHM Rab escort protein)
- COL2A1 (collagen type II alpha 1 chain)
- CRP (C-reactive protein)
- CXCL8 (C-X-C motif chemokine ligand 8)
- DLL4 (delta like canonical Notch ligand 4)
- EIF1AX (eukaryotic translation initiation factor 1A X-linked)
- ELN (elastin)
- ERAP2 (endoplasmic reticulum aminopeptidase 2)
- EYS (EGF-like photoreceptor maintenance factor)
- F7 (coagulation factor VII)
- FGF2 (fibroblast growth factor 2)
- FLT1 (fms related receptor tyrosine kinase 1)
- GLI1 (GLI family zinc finger 1)
- GUCY2D (guanylate cyclase 2D, retinal)
- HGF (hepatocyte growth factor)
- HIF1A (hypoxia inducible factor 1 subunit alpha)
- HLA-B (major histocompatibility complex, class I, B)
- HTRA1 (HtrA serine peptidase 1)
- ICAM1 (intercellular adhesion molecule 1)
- IFNG (interferon gamma)
- IGF1R (insulin like growth factor 1 receptor)
- IKBKB (inhibitor of nuclear factor kappa B kinase subunit beta)
- IL2 (interleukin 2)
- IL6 (interleukin 6)
- ITGAV (integrin subunit alpha V)
- JAM3 (junctional adhesion molecule 3)
- KDR (kinase insert domain receptor)
- KIF11 (kinesin family member 11)
- LEP (leptin)
- LOXL1 (lysyl oxidase like 1)
- MMP13 (matrix metallopeptidase 13)
- MMP2 (matrix metallopeptidase 2)
- MMP9 (matrix metallopeptidase 9)
- NRL (neural retina leucine zipper)
- OAT (ornithine aminotransferase)
- PLK4 (polo like kinase 4)
- PRPH2 (peripherin 2)
- PTCH1 (patched 1)
- RIMS1 (regulating synaptic membrane exocytosis 1)
- SERPINE1 (serpin family E member 1)
- SERPINF1 (serpin family F member 1)
- SLC7A2 (solute carrier family 7 member 2)
- SMO (smoothened, frizzled class receptor)
- SOD1 (superoxide dismutase 1)
- STAT3 (signal transducer and activator of transcription 3)
- TLR2 (toll like receptor 2)
- TOPORS (TOP1 binding arginine/serine rich protein, E3 ubiquitin ligase)
- TUBGCP4 (tubulin gamma complex component 4)
- TUBGCP6 (tubulin gamma complex component 6)
- TYMP (thymidine phosphorylase)
- TYR (tyrosinase)
- VEGFA (vascular endothelial growth factor A)
- VEGFB (vascular endothelial growth factor B)
